Organism: Homo sapiens
Source: Harmonizome dataset GeneRIF Biological Term Annotations
Set type: biological term
Association: gene-biological term associations from literature-supported statements describing functions of genes
Measurement: association by literature curation

Genes (35):
ADIPOQ, AKT1, CAT, CFH, CNOT1, COL1A2, CTNNB1, CXCL8, CXCR4, CYBA, FGFR1, GPX1, GSTM1, H2AC20, H2BC21, IGF2BP3, IL10, IL6, LPA, MPO, NCOA6, NR4A2, PAOX, PITX3, PON1,
PRDX2, PTEN, PTGS1, PTGS2, SOD1, SOD2, TGFB1, TNF, TTN, VEGFA

Gene set: mda
